# Opioid-Related Disorders

Organism: Homo sapiens
Source: DisGeNET, all sources
Class: Mental or Behavioral Dysfunction

Score 0.3 or more (6):
- C9 (complement C9)
- CES1 (carboxylesterase 1)
- PENK (proenkephalin)
- TTC9 (tetratricopeptide repeat domain 9)
- NAV3 (neuron navigator 3)
- BMPER (BMP binding endothelial regulator)

Score 0.1 to 0.3 (6):
CTDP1 TACC2 ADGRL2 ZNF565 CNIH3 NKAIN2

UMLS: C0027412
